sf3a3
Homo sapiens, Harmonizome dataset GeneRIF Biological Term Annotations

splicing factor 3a, subunit 3, 60kDa. This gene encodes subunit 3 of the splicing factor 3a protein complex. The splicing factor 3a heterotrimer includes subunits 1, 2 and 3 and is necessary for the in vitro conversion of 15S U2 snRNP into an active 17S particle that performs pre-mRNA splicing. Subunit 3 interacts with subunit 1 through its amino-terminus while the zinc finger domain of subunit 3 plays a role in its binding to the 15S U2 snRNP. This gene has a pseudogene on chromosome 20. [provided by RefSeq, Jul 2008] (NCBI Entrez Gene Database, 10946)

Set type: biological term
Association: gene-biological term associations from literature-supported statements describing functions of genes
Measurement: association by literature curation

Genes (2):
NR1I3, SF3A3
